Set: Pervasive developmental disorders
Species: Homo sapiens
Database: Harmonizome dataset Reactome Pathways 2024
Link: https://reactome.org/PathwayBrowser/#/R-HSA-9005895
Set type: pathway
Association: protein-pathway associations from curated pathways
Measurement: association by literature curation

Genes (13):
BDNF, CALM1, CAMK4, GPS2, HDAC1, HDAC3, MECP2, NCOR1, NCOR2, PRKACA, SIN3A, TBL1X, TBL1XR1
